GO term: porphobilinogen synthase activity
Species: Dictyostelium discoideum
Database: Gene Ontology annotations
Description: Catalysis of the reaction: 2 5-aminolevulinate = 2 H2O + H+ + porphobilinogen.
Identifier: GO:0004655
Synonyms: aminolevulinate dehydratase activity; delta-aminolevulinic acid dehydratase activity
Parent terms: is a hydro-lyase activity
Aspect: molecular function
Evidence codes: IBA biological aspect of ancestor; IEA electronic annotation; ISS sequence or structural similarity

Genes annotated directly (1):
- hemB (delta-aminolevulinate dehydratase): enables, IEA; ISS; IBA
